Organism: Mus musculus
Source: Enrichr library Allen Brain Atlas
Set type: genes expressed above or below the brain average in a brain structure
Resource: http://www.brain-map.org/

Up-regulated or higher (301):
Slc6a6, Egf, Peg10, Itga10, Cst11, Tut1, Atic, Tex22, Crtc3, Bsx, Ulk3, Adcyap1, Odad1, Zmym3, Hook3, Lepr, Spint2, Fezf1, Cdhr2, Msrb2, Ddx55, Slc5a3, Gpx3, Atp2c2, RSPH3,
Fcer1g, Sdc4, Mcfd2, Hoxd10, Ctxn2, Amigo2, Smtnl2, Calb1, Aff4, Tmem175, Rpl21, Gas2l1, N4bp1, Foxl1, Mov10, Mlc1, Grb7, Ets2, Polr1d, Get1, Cdkn2c, Cybb, Prpsap2, S100pbp, Papss1,
Mki67, Gtf2h2, N4bp2, Top3a, Csn2, Cbx5, Cartpt, Prss50, Pmch, Sbsn, Rps2, Fkbp6, Lrch1, Ccdc8, Trip4, Psmb4, Fbxo10, Gtf3c2, Ccn4, Rnf128, C17ORF74, Rpl3l, Agbl2, Cdk20, Hsd3b7,
Cited1, Cbln1, Irf8, Mrgpre, Scg2, Tmx1, Fastkd5, Brd1, Iah1, C16ORF52, Eid2b, Gata2, Tfcp2, Stx3, Aarsd1, Akr1b10, Gpr171, Igfbpl1, Calcr, Eif4a3, Exoc3l2, Senp7, Sgpp1, Gask1a, Tars1,
Sytl4, Pcdhgc3, C17ORF80, Gpc4, Slamf1, Mtx2, Aldh2, Aimp2, Znrd2, Lancl1, Pcdhgc4, Rtl5, Sod1, Cutc, Nr0b1, Qpctl, Tmem176b, Rnf135, Fhl1, Gfra3, Ssr1, Tbc1d10c, Lsm14a, Ints3, Dnajc16,
Ghrhr, Pnma3, Kmt5c, Arhgap27, Anapc4, Zmym4, Npy2r, Asb4, Surf4, Nr5a1, Sox11, Gpc3, Il27ra, Scrg1, Hes7, Donson, Popdc1, Itih3, Atxn2l, Mesd, Rps27l, Mrgprx2, Cd8b1, Ccl24, Tspan12,
Krt17, Anks6, Hspb7, Hdac7, Klhl10, Hoxa3, Sdc2, C11ORF91, Cul7, Gpr45, Gpr85, Smad5, Klhl36, Rp1l1, Nlrp5, Isl1, Efna5, Atoh1, Tac2, Gpr101, Atxn7l1, Gdpd2, Crabp1, Hrh4, Arl10,
Mob3a, Adamts1, Pdilt, Taf9b, Atg16l2, Bag2, Tmem89, Hspa13, Zfp64, Rab9b, Syce1, Rbl1, Stard3nl, Cct7, Tnfrsf19, Fam193a, Rabl2, Rps12, Tm4sf20, Zhx2, Rpl37a, Galns, Kcna5, Gsx1, Ms4a8a,
C14ORF180, Foxb1, Aatf, Arhgap36, Cish, F8, C2ORF68, Poldip3, Plac8l1, Ecel1, Ipo9, Ar, Lancl3, Nup210, Gtf2i, Srsf2, Gnb2, Erg, Sgcz, Bub3, Agrp, Kcne3, Crb1, Ndrg2, AW554918,
Dram1, Cdh2, Hpx, Adam29, Setdb2, Ftsj3, Pgr, Zdbf2, Pcdh17, Fscn2, Ido1, Dync2h1, Esr1, Pdia6, Frat1, Rcn1, Ly6d, Keap1, Plxnc1, Ift27, Cnn2, Cd99l2, Slc35e4, Esyt3, Gpld1,
Zfp580, Tmem97, Hand1, Tra2b, Cpa4, Gpr35, Tead2, Hdc, Pcsk1n, Rps27a, Nlrc4, Ddx39a, Gabrg1, Rpn1, Meox2, Fgf3, Cd63, Nenf, Ift81, Zfp346, Ripply3, Gjd4, Gal, Pcsk1, Rnf138,
Plagl1, Erp29, Pomc, Ppm1n, Pnlip, Ccdc15, Lars2, Podxl2, Nipal4, Trp53, Vil1, Pkp3, Tnpo1, Tm9sf4, Xirp1, Gabrq, Dlx1, Rfx7, Magel2, Gstz1, Ngb, Pkd1, Kiss1, Thsd1, Rfx1,
Gpr174

Down-regulated or lower (300):
A2ml1, Aadacl4, Abo, Acox3, Adck2, Adcy9, Adgrf3, Afap1, Aifm1, Amtn, Angptl6, Ankmy1, Ankrd34c, Ankrd7, Apol8, Asb10, Atp2c1, B4galnt3, C10ORF107, C11ORF87, C15ORF61, C16ORF46, C17ORF67, C2ORF70, C2ORF88,
Cacng7, Camk1d, Camp, Carf, CCDC169-SOHLH2, Ccdc33, Ccdc85b, Ccdc87, CCT8L2, Cd207, Cdk6, Cenph, Cfap57, Cgn, Chit1, Ckm, Clgn, Coq3, Crppa, Crygc, Csf3, CXORF56, Cyp1a2, Cyp2r1, Dbf4,
Dcbld2, Ddx28, Ddx46, Dek, Depdc1b, Dexi, Dio1, Dlgap3, Dnai7, Dph1, Dpp7, Dpy19l1, Egln3, Ehbp1, Eid2, Eif2a, Elp4, Epha2, Erbb3, Erich1, Esf1, Fbxl14, Fbxw7, Fcer1a, Fmr1,
Fndc5, Foxi2, Frmd5, G0s2, Galnt6, Gapdhs, Gcdh, Gcsh, Gnat3, Gp2, Gpatch1, Gpr135, Gpr160, Grid2ip, Gstk1, Gtpbp3, Gtsf1l, Gucy1a2, H2bc7, Haao, Hapln2, Has3, Hcfc1r1, Heatr3, Heg1,
Hkdc1, Hnrnph2, Hoxb5, Hs1bp3, Hs3st3a1, Hs6st1, Hsd11b2, Ier5l, Ift70b, Igfbp2, Il13, Il23r, Inpp5j, Insr, Ints5, Irak1bp1, Irak3, Itga9, Itgb4, Itgbl1, Jakmip2, Jmjd4, Kbtbd12, Kcnc3, Kcnj12,
Kcnk1, Kcnk6, Kctd18, Kctd6, Khdc4, Klf13, Klhdc7a, Klhl38, Klk8, Klrd1, Klrg1, Krt222, Lcp2, Lgi2, Tgs1, Lipf, Lmnb1, LOC100129520, Lpin3, Lrguk, Lrrc8b, Lrrc8e, Lsm14b, Lta, Ltb,
Magea10, Map3k13, Map3k14, Mc2r, Mecr, Meis2, Mfap4, Mgat5b, Mgst3, Mindy3, Mre11a, Mrpl53, Ms4a1, Mtnr1b, Myo5c, Myo6, Naa50, Ncapd2, Ndufaf4, Nefl, Nek6, Nod2, Nox3, Npr3, Nrip3,
Nudt22, Nxt2, Oca2, Or6k2, Oxr1, Pabpc1l, Pacrg, Pard6a, Pax5, pc, Pcdhb6, Pcnx2, Pdcd10, Pde12, Pde6c, Peds1, Pfn3, Pgp, Pigb, Pin1, Pkd1l3, Pkib, Plch1, Plekho1, Pmel,
Pnpt1, Pofut1, Poldip2, Polr1e, Polrmt, Pphln1, Ppp1r14a, Ppp3cc, Pros1, Prr11, Prr16, Prrt3, Prss58, Ptchd3, Ptpru, Pyroxd1, Rasgrp4, Rassf5, Rdm1, Recql, Rgs6, Rgs7bp, Rhou, Rimkla, Ripk1,
Rnft2, Rpf1, Rpia, Scamp2, Serpina5, Sfmbt2, Sgk2, Sgsh, Sh3pxd2a, Shroom2, Skp2, Slc25a31, Slc6a8, Slc75a1, Spa17, Spry3, Ss18l2, St3gal6, Star, Stat2, Stk10, Stk38l, Sun2, Syt7, Tas1r2,
Tas2r138, TAS2R4, Tax1bp3, Tbl1xr1, Tbxa2r, Tcap, Thap12, Thoc7, Timm8a1, Tktl2, Tm4sf1, Tmc2, Tmem106a, Tmem134, Tmem170, Tmprss12, TPD52L3, Tppp2, Tprkb, Trappc1, Treml2, Trim37, Triobp, Ttc21a, Ttc39b,
Ttc9, Ttll11, Tuft1, Txndc8, Txnl4a, Tyw1, Uba1, Ube2g1, Ube2w, Unc50, Upk1a, Ush2a, Vps36, Vti1a, Vwa3b, Ybx2, Yipf2, Yrdc, Zbtb42, Zfp212, Zfp804a, Zkscan3, ZNF707, Zswim2, Zwilch

Set: Dorsomedial nucleus of the hypothalamus, ventral part
